# Insulin signaling pathway

Organism: Homo sapiens
Source: Enrichr library BioPlanet 2019
Set type: genes taking part in a curated pathway
Resource: https://tripod.nih.gov/bioplanet/

Genes (277):
PPP1CB, EIF2B2, PRKCQ, ARAF, MAP3K1, INSR, PRKCI, PTPRF, PDPK1, EIF2B3, RPS6, PIK3CB, FBP1, CRK, NCK2, KIF5B, EIF4E, CBL, CISH, PHKG2, MAPK7, CRKL, EXOC6, EXOC4, EIF4EBP1,
PRKCB, ARF1, MAP4K1, IRS1, EXOC2, MTOR, PIK3CA, TRIB3, MAP2K6, PRKAA2, G6PC2, NCK1, PRKCZ, SOS2, SGK2, RAB4A, GSK3B, GAB1, XBP1, TNFRSF1A, INPP5K, IRS4, PRKAR1B, CAP1, IKBKB,
MAP3K8, PRKX, SLC2A14, ACACB, MAP3K10, PPP1R3C, SHC4, MAP3K13, MINK1, RPS6KB2, PFKM, PIK3R3, FLOT1, SORBS1, STX4, RPS6KA4, EIF4E2, PHKG1, MAP3K12, MAPK14, PRKAR1A, SHC2, FASN, GRB14, MAP4K4,
PKLR, PRKAG1, INPP5D, MAP2K4, PRKCA, CALML5, RHOT2, ELK1, PRKAB1, SRF, CAV1, MAPK11, CBLC, REG1A, JUN, PTPRA, PYGB, MAP3K11, PTPN11, KRAS, MYO1C, EXOC7, STXBP3, PRKAG3, PRKACA,
STXBP4, AKT3, CALM1, TRIP10, PHKA1, MAPK13, PRKAA1, CALML6, PHKB, SREBF1, PRKAR2A, CALM2, IGF1R, MAPK8, CALML3, SHC3, RPS6KA6, PPP1CA, EXOC5, RHOH, EIF2B1, BAD, INPPL1, PPP1CC, TSC2,
MAPK12, RHOQ, RAC2, PIK3R2, MAP3K6, SGK3, RHOF, RPTOR, SLC2A1, PRKAB2, PIK3C2G, MAPK15, MAPK4, CSNK2A1, FOXO3, AKT2, MAP4K2, FOS, RAPGEF1, RHOU, MAP3K7, VAMP2, PIK3C2A, FOXO1, RHOG,
EIF4E1B, SH2B2, PIK3CD, F2RL2, MAP3K4, GRB10, GCK, GSK3A, TSC1, MAPK1, HRAS, MAP3K9, RHOA, RAC1, PTPN1, RPS6KA1, RHOB, PRKCH, EGR1, EXOC1, TNF, MAPK3, MAP4K3, PHKA2, MAP2K3,
MAPK6, PRKCD, ENPP1, EHD2, MAP3K3, SOCS4, SOCS2, PYGL, NRAS, MAP3K14, PRKAR2B, PPP1R3D, PRKACB, RHOV, PDE3B, CREB1, MAP2K5, PIK3CG, MAPK9, RPS6KA2, BCL2, HK3, RPS6KA3, RAF1, PIK3R5,
MAP2K1, SHC1, EXOC3, KIF3A, RHOT1, RORC, PIK3R1, EIF2B5, HK2, PFKL, EHD1, MKNK1, PPP1R3A, AKT1, INPP4A, LIPE, ROCK2, ROCK1, MAP3K2, RPS6KA5, MAP2K2, SNAP25, SOS1, PSMC4, RHOD,
RASA1, RRAD, MKNK2, PDE3A, SLC2A4, PARD6A, GYG1, HK1, MAPK10, PRKAG2, PIK3C3, ARHGAP33, PCK1, PPP1R3B, GYS1, PTEN, MAP2K7, SGK1, PYGM, RHOJ, GRB2, SOCS1, ACACA, FLOT2, PIK3R4,
FBP2, DOK1, ARHGAP5, IRS2, PCK2, RHEB, CALM3, STXBP1, ARF6, EIF2B4, CYTH3, STXBP2, GYS2, SNAP23, SOCS3, MAP4K5, G6PC1, TBC1D4, CBLB, BRAF, MAP3K5, PPARGC1A, INS, RHOC, KLK3,
PRKACG, RPS6KB1
